Organism: Aspergillus nidulans FGSC A4
Source: Gene Ontology annotations
Aspect: cellular component
Evidence codes: IBA biological aspect of ancestor; IEA electronic annotation; ISO sequence orthology

Genes annotated directly (4):
- ANID_20005 (cytochrome b): part of, IBA; IEA; ISO PMID:6253835; ISO PMID:7034966
- ANIA_03922 (cytochrome b-c1 complex subunit 9): part of, IBA; IEA
- ANIA_00357 (ubiquinol--cytochrome-c reductase catalytic subunit CYT1): part of, IEA
- ANIA_04388 (ubiquinol--cytochrome-c reductase subunit 7): part of, IBA; IEA

Genes annotated directly: part of, IBA (4):
rip1, ANIA_08273, ANIA_05969, ANIA_05597

GO term: respiratory chain complex III
A protein complex that transfers electrons from ubiquinol to cytochrome c and translocates two protons across a membrane. The complex contains a core structure of three catalytic subunits: cytochrome b, the Rieske iron sulfur protein (ISP), and cytochrome c1, which are arranged in an integral membrane-bound dimeric complex; additional subunits are present, and vary among different species.
Identifier: GO:0045275
Synonyms: complex III; cytochrome bc(1) complex; cytochrome bc1 complex; ubiquinol-cytochrome c oxidoreductase complex; ubiquinol-cytochrome-c reductase complex
Parent terms: is a cytochrome complex; is a respiratory chain complex; is a transmembrane transporter complex; is a oxidoreductase complex
